Organism: Drosophila melanogaster
Source: FlyEnrichr library GO Biological Process 2018
Set type: genes annotated to a Gene Ontology biological process

Genes (57):
- Als2 (Amyotrophic lateral sclerosis 2)
- C3G (C3G guanyl-nucleotide exchange factor)
- Ccz1 (Caffeine, calcium, zinc sensitivity 1)
- Ced-12 (Ced-12)
- CenG1A (Centaurin gamma 1A)
- CG1116 (uncharacterized protein)
- CG12241 (uncharacterized protein)
- CG1695 (uncharacterized protein)
- CG34408 (uncharacterized protein)
- CG4041 (uncharacterized protein)
- CG42795 (uncharacterized protein)
- CG5916 (uncharacterized protein)
- CG8155 (uncharacterized protein)
- conu (conundrum)
- Crag (Calmodulin-binding protein related to a Rab3 GDP/GTP exchange protein)
- Dhit (Double hit)
- Evi5 (Ecotropic viral integration site 5)
- GAPcenA (GTPase activating protein and centrosome-associated)
- GAPsec (GTPase activating protein, SECIS-dependent read-through)
- gig (gigas)
- mbc (myoblast city)
- Mon1 (Monensin sensitivity 1)
- Orc6 (Origin recognition complex subunit 6)
- pbl (pebble)
- PDZ-GEF (PDZ domain-containing guanine nucleotide exchange factor)
- plx (pollux)
- Rab3GAP1 (RAB3 GTPase activating protein subunit 1)
- RanGAP (Ran GTPase activating protein)
- Rgl (Ral guanine nucleotide dissociation stimulator-like)
- RhoGAP100F (Rho GTPase activating protein at 100F)
- RhoGAP102A (Rho GTPase activating protein at 102A)
- RhoGAP15B (Rho GTPase activating protein at 15B)
- RhoGAP16F (Rho GTPase activating protein at 16F)
- RhoGAP18B (Rho GTPase activating protein at 18B)
- RhoGAP5A (Rho GTPase activating protein at 5A)
- RhoGAP92B (Rho GTPase activating protein at 92B)
- RhoGAP93B (Rho GTPase activating protein at 93B)
- Rich (RIC1 homolog)
- Rlip (Ral interacting protein)
- RN-tre (Related to the N terminus of tre oncogene)
- RtGEF (Rho-type guanine nucleotide exchange factor)
- Sec13 (Secretory 13)
- Sec23 (Secretory 23)
- spg (sponge)
- strat (stratum)
- tbc (trabuco)
- Tbc1d15-17 (TBC1 domain family member 15/17)
- TBC1D16 (TBC1 domain family member 16)
- Tbc1d22 (TBC1 domain family member 22)
- TBC1D5 (TBC1 domain family member 5)
- Tbc1d8-9 (TBC1 domain family member 8/9)
- Tbcd (Tubulin-binding cofactor D)
- Tsc1 (Tsc1)
- vap (vacuolar peduncle)
- Vav (Vav guanine nucleotide exchange factor)
- vimar (visceral mesodermal armadillo-repeats)
- wkd (whacked)

Gene list: positive regulation of GTPase activity (GO:0043547)
